Signature: Prostate_John-Aryankalayil09_107genes
Species: Homo sapiens
Database: GeneSigDB
Description: Table S1 Differentially expressed genes showing > 2 fold changes and p<0.01 for 0.01 mM NS-398  0.1mM ibuprofen and COX-2 RNAi.
Tissue: Prostate
Study organism: Human
Platform: Codelink_Human_Whole_Genome
Source paper: PMID 19139136, TableS11

Genes (69):
ADAMTSL4, AP2M1, ECPAS, TAS2R3, UBL4A, RORA, FGF12, MPP4, TNFRSF11B, SERPINA5, DHRS9, SPRY1, SGK1, CATSPER2, VASH2, S100P, SLC30A7, FABP4, IL36G, INVS, COMMD4, CHI3L1, AGR2, GPC4, THBS1,
MYH15, CDH7, DMGDH, SERPINA3, NANOS1, IL20RB, SLC15A2, GCHFR, AKR1B1, FYB1, SIRPG, JAML, MUC5B, FGF14, GGT5, WDFY4, FGF1, IL33, HLA-DRA, MORN3, PPP4R3B, ZNF385B, NBEAL1, FLT1, EIF3C,
TNFAIP6, RABGGTB, SLC4A10, ADAMTS20, SPDEF, GLIPR1L1, SLC6A16, GARIN4, RANBP9, PAEP, PTGS2, PLP1, PLIN2, MMP3, IVL, SATB1, KLF2, IL13RA2, IL33R
